# Pityriasis rubra pilaris

Organism: Homo sapiens
Source: Enrichr library Rare Diseases AutoRIF ARCHS4 Predictions
Set type: genes associated with a disease
Resource: https://amp.pharm.mssm.edu/geneshot/

Genes (200):
IRF9 RNF44 LDLRAP1 ARHGEF18 NADK ZDHHC18 LAPTM5 PACS1 FURIN ISY1-RAB43 ARHGAP45 IL17RA TAGAP PARP10 EFHD2 HLA-E NFKB2 LIMD2 CRTC2 ARHGAP9 ARHGEF1 LRCH4 ABTB1 ABCA7 PTK2B
LCP1 ABHD17A FAM53B FCMR RNF166 ACAP1 KLF13 KRTDAP UNC13D GAK NLRC5 BTN3A3 ITK NOP53 RGS14 CDC42SE1 PIK3IP1 RASGRP2 ARHGAP4 RASSF5 R3HDM4 WAS DEF6 MYO1F APBB1IP
TMEM63A CCDC88C ELF4 DNM2 WIPF1 DPEP2 ETS1 LSP1 TRAC SEPTIN1 CARMIL2 MYO1G CORO1A CERS3 LFNG PRKCH HLA-C PIK3R5 ICAM3 PCED1B DENND2D KPRP GRK6 IL4R RUNX3
CYTH4 CORO7 TRAF3IP3 SUN2 SASH3 PTPN6 TRAPPC14 RAC2 TCF7 TMC6 CYTH1 TGFB1 ARHGAP27 KIAA0040 ARRB2 KLF2 IL10RA MOB3A ADAM8 BTN3A1 IRF1 TCIRG1 YPEL3 ARHGAP30 SIPA1
STAT5B KDM2A UBALD2 CCND3 HLA-B CTD-2207O23.3 SHKBP1 DENND4B GBP2 CARD11 PSD4 SPOCK2 RASA3 ZAP70 TNFRSF1B DENND1C VASP PTPRC FBRS SBNO2 IFFO2 CCDC88B THEMIS2 ARAP1 PPP1R9B
MLLT6 PLCB2 GRK2 DOCK2 LCK CSK RAB43 KCNAB2 GIMAP1-GIMAP5 TMC8 CD7 GPSM3 VSIR MINK1 PIK3CD ARID5A SIGIRR SEPTIN9 PPM1M DOCK8 FMNL1 CD6 RHOG LCP2 RIN3
TYK2 IKZF1 ATG2A PBXIP1 CD5 PSTPIP1 TRBC2 AKNA ADGRE5 FGD3 NBEAL2 GIMAP5 EVL HLA-A MYO9B ARHGAP25 STAT6 SMAP2 PPP1R18 STXBP2 CD53 HCLS1 SH3BP1 TNFRSF14 CTDSP1
IL16 DGKZ ANAPC2 OGFR CSNK1G2 RPS6KA1 CD247 GZMM PPP6R1 GMIP HAL EML3 DOK2 EEIG1 XPO6 RASAL3 JAK3 ADCY7 ATP2A3 KHNYN TBC1D10C CD3E TAP1 ITGAL SELPLG
